microRNA set: negative regulation of cell fate determination (GO:1905934)
Species: Mus musculus
Database: miEAA, GO Annotations indirect mature

microRNAs (5):
mmu-miR-7b-5p mmu-miR-23b-3p mmu-miR-9-5p mmu-miR-1a-3p mmu-miR-146a-5p
